Transthyretin (TTR)
Therapeutic Target Database, successful target

Gene: TTR
Synonyms: TBPA; Prealbumin; PALB; ATTR
Function: Probably transports thyroxine from the bloodstream to the brain. Thyroid hormone-binding protein.

Drugs by highest clinical status
Approved: Inotersen (antisense )
Phase 3: ALN-TTRsc (inhibitor); Acoramidis
Phase 1: NTLA-2001; NI006
